PMC6360815-supp Gr.239053.118 Supplemental Table S2.xlsx-MAFs targets-Table Of Potential MAF Targets MAF
Homo sapiens, Enrichr library Rummagene transcription factors

Study: PMC6360815
Set type: gene sets mined from supplementary tables of open-access papers
Resource: https://rummagene.com/

Genes (761):
CPSF4, LRRC37A2, FOXI1, RNF34, SH3TC2, AKNA, POLR2B, COL4A1, DGCR6L, JADE2, KIF3B, SKAP1, ANO2, PHF2, SAMD4B, CER1, SMUG1, SSTR4, PEX6, LONRF3, TKT, ST3GAL4, EFEMP2, NODAL, ZNFX1,
ARHGAP36, PLAC9, PODN, MBTPS1, NOTCH2, NYX, IL10RA, OGDH, GPI, BMF, SPOP, LDHAL6B, PRRC2B, SVIP, SLC25A5, SPECC1L, RXFP4, CCNYL3, CTSD, UPB1, RUNX1T1, GTF2H5, DRC7, ZNF438, MFAP1,
MUS81, DSTYK, GDF1, CSF1, SLC7A5, ARHGAP25, MEAK7, DYNC2I2, MXI1, PWWP2A, CLIP1, SEMA3F, MANSC1, DLD, PRKACB, TMEM270, SREBF1, TMEM45B, CBX7, TCP10L, ALDH9A1, NR1I2, SPOCK1, FBLN7, CHSY3,
SELENOS, SLC35H1, GPR160, ECHDC3, CLDN4, UBASH3B, BASP1, SCAND1, CYRIB, CCNYL2, CSNK2A1, TGFB2, UBE2A, MAT2A, ZNRF2, NOX1, PDXDC2P, EXOSC6, CLCNKA, SOX7, KIAA0232, EPGN, MPHOSPH6, POFUT1, SRP9,
NEFM, PTPRJ, LGALS3, LIMS1, MRM3, TOM1, IRAK2, HACD3, CERS2, COLEC12, FGD6, IL3, ANAPC5, GCNT4, CHIC2, CFAP91, CARS1, THOC5, POMT1, SMAD7, CTBP1, FTH1, PCSK7, LRP2BP, COL13A1,
RTN4, PPP1R8, SNX9, OR1D5, PSMD8, ZSWIM6, ARHGEF2, GGTLC1, MYO18A, SLC7A1, SHC3, KCNG4, RHOBTB1, TATDN2, ISL1, CCDC51, DNMBP, SPTAN1, FAM174B, TMEM268, RBM38, ATP5PF, ARHGEF10L, MFNG, TRIM2,
ISM2, PRKCD, PAQR7, WFIKKN1, RGS8, VKORC1L1, GIMAP8, CIRBP, OR1D2, DPM2, NFIB, PHGDH, UPF1, RYK, COG7, ITGAV, SPATA21, PLCD4, FARSB, TRIM69, RANBP9, SH3RF3, TNXA, IBTK, NTAN1,
DGCR6, MRTFA, UMODL1, PHRF1, PPME1, EPB41L1, YWHAZ, GGTLC3, ZEB2, PTK2B, RETREG1, CCNYL1, SOCS4, ACSL1, NEFH, DARS2, MOB3A, FOXD4L1, TOX, CMIP, RAB40C, TNFRSF13B, TADA2B, PGF, AFAP1L2,
ABCA13, SUCO, EPHA2, TPT1P8, SSC4D, HOXB1, ADORA2A, TMEM156, ANKDD1B, RGCC, CCDC40, USPL1, LCE3E, ATG7, SLC10A3, MRC2, DNMT3A, HTRA3, SLC25A51, NDUFAF6, MYH11, CSNK2A3, PYM1, GRWD1, NTN3,
TNXB, SCRN3, SLC43A2, NIPAL4, SDCBP, GALNT2, MCHR1, MPRIP, KLHL15, CACTIN, DHRS4L2, MKNK2, EBF2, TSPAN3, VGLL4, ESYT2, PLPP4, CLTC, KRT8, TMEM64, ADAM28, SEMA6A, UQCR10, CEP20, GIMAP7,
ALDH8A1, ACKR5, FOSL2, IPO8, ELF3, NUP160, TMEM100, NCS1, RASSF6, RABL2A, FAM124B, INPP5D, CLCNKB, TMC1, SUSD5, CAPRIN1, ADD3, ANXA5, SEMA6C, STX12, ADAMTS12, NOS2, GRHL3, ADGRG6, LAMB1,
RAB27A, IRAG1, PLD6, ZSCAN12, HMOX1, PAF1, EBF1, C2CD4A, UBAP1, EML6, SORCS2, VPS33A, FEM1B, NAP1L4, INTS14, NAV1, FAM120A, ZBTB37, GFOD2, PKM, SIPA1, ATP2B1, MRTFB, NENF, NPC1,
PIP5K1C, RP1L1, C1QTNF1, CEP350, TMEM235, CARD19, BLOC1S4, ANTXR1, TEP1, CTDSPL2, SRP54, PHC3, TRAK1, CSTF2, HIP1R, TMSB10, PIN4, FAAP100, GGT5, S100PBP, CAPRIN2, CLN8, NEK3, ATP11C, MBNL1,
RSPH1, PDE10A, B4GALNT3, HVCN1, TMEM87B, PLLP, LMCD1, CBLB, SSR2, ZBTB39, UGCG, ZNF142, LHFPL2, ALDH3A1, YWHAG, NAIF1, OTOF, ARHGEF28, VSIR, LCE3B, SVIL, ITGA5, APOL2, REST, NR2C1,
GGT3P, BMP10, ARHGAP35, ASXL1, ATG16L2, LPCAT1, HIF1A, ZC3H7B, COX7A2L, RBBP5, PCDH7, HDHD5, OR10V1, LARP1, GABPB2, ADAM19, ADAM9, POC5, TPT1, CDKL1, NEDD4L, SLIT2, TUBE1, MAP3K1, HHIP,
G6PC1, PALD1, TMCC1, APLP2, TEF, GSTA3, UTP14C, EPS8L3, CKAP2L, ADAD2, KLF6, CSGALNACT1, GJD4, SERINC4, STX3, GSTA1, TRIB2, UBP1, RPS28, PLEKHF2, NDRG1, ZNF385A, RAB35, PLEKHS1, BCORL1,
LCE3D, FASLG, RAB6B, RASSF2, GPR37L1, PDXK, UCK1, TMPRSS13, TLK2, TGIF2, SUPT3H, RAPGEF1, STEAP1B, COPZ2, MAPK6, LATS1, CHST1, CYP11A1, MCUR1, FAN1, FAM169A, TOM1L2, DMAC2L, HECTD2, HTATIP2,
CDH19, NFATC2, IL33, EBAG9, LDHAL6A, PDGFB, SIK1, NPL, SLC2A1, ZKSCAN8, PDGFA, TBC1D2, DHRS4L1, KANSL1, CYP1B1, ARID4A, STARD13, SLC38A8, PARP6, PARVB, ANXA11, GSDME, ATP8B1, GEMIN4, MYRF,
GRIN2D, TBC1D14, BCL2L10, SRR, UBASH3A, ABHD5, NINJ1, EGR3, HMGCS2, OR4E2, ASAP1, ZBTB38, GGTLC2, DVL3, OR1D4, CFAP95, CALCOCO1, ATF6B, FASTKD5, STAB1, SUN1, ADGRG3, GGT2P, METTL21A, LCE3A,
IFRD1, HNRNPA1L2, ANXA9, EVC, FGD5, CLEC18A, DRP2, TCF7L2, ACAA2, CHD2, NT5DC2, MTMR10, LRRC37B, KLHL5, TXNDC2, ARL2BP, HS6ST1, GJB1, SPRED2, SLC8A1, TP53BP2, ALOX5AP, GRAMD1B, DBNDD1, FOXD4L5,
PITPNA, HIP1, FBXO32, FOXN3, CDH22, KRT78, ROR1, RPS6KL1, CXCL6, SLC18A1, MIMS2, SPTBN2, EVA1C, CORO2A, SYNC, AP2M1, PIGB, PDP1, PSMA3, FOXD4, CDH24, UMPS, EDA2R, NRG3, RARG,
FOXD4L6, DAGLA, MYL10, LBR, CRTAP, SAR1B, NRP2, ZFP36L1, RASA2, USP24, CAVIN2, MGST3, SMIM20, ZC3H15, GPR68, NLGN3, ZFHX3, TTC1, CSPG4, CLEC18B, PPARA, C2CD4B, ANKRD11, MDH1B, IFT38,
RANBP10, SMNDC1, ELFN2, BCOR, APOL1, TM4SF20, BCAR3, R3HCC1, OSGEP, PPP1CC, ZNF516, ENAH, CD34, RBM4B, CALD1, HABP2, CLEC18C, OAZ2, MPC1, DAB2, ADAR, AICDA, CXCL5, AMBRA1, WHRN,
CBX5, ENGASE, WIPF1, RCBTB1, DNAAF5, ITPR2, CPNE3, MED9, LRRC37A, NFRKB, TRIB3, LCE3C, GPR135, TUBB2A, CXXC5, LRRC1, FAM174C, CYFIP1, HK1, ASCC2, PDLIM1, SPON2, ST14, MACF1, SOCS3,
AKTIP, PIR, TMEM18, AVP, AARSD1, HKDC1, LAMA3, ZFP36L2, RPL32, GPC1, GSTA2, AHCYL1, VCL, ADAM32, PDCD1LG2, ABLIM1, ITGB5, PDCD2L, PTGES3L-AARSD1, CASP7, SHISAL2A, TLK1, LYVE1, EIF3J, BMP6,
AHRR, PHF11, CHSY1, CENPU, PTRH2, STMN1, GPR107, GGT1, GPR155, XPNPEP1, FOXD4L3, SPSB1, CDK5RAP3, GATA6, VWF, PLXNB1, KCNMB2, TBL1XR1, STEAP1, DNAJB6, ATP5PO, GNMT, AGFG1, SERPINF1, ITGA11,
SPTLC2, UTP14A, HNRNPA1L3, CCNB2, TAS2R41, PLAU, NPLOC4, L3MBTL2, CLEC4E, ADRB2, TRAF5, IMP3, NSMAF, PLXND1, HHEX, SCNN1B, MYL9, ZNF691, CD274, LAMC2, NUP43, SLC35B1, NPAS1, EPS15, SH3GLB1,
ITGB6, RELA, P4HA3, ITGB7, CSF2, SLC2A2, AURKA, POMGNT2, MMP19, LOXL2, CCPG1, FBXL2, MTHFD2L, SLC1A7, NRG1, GNS, SLCO2A1, SLC38A1, UPP1, STPG1, TBC1D20, CHADL, AQP9, NCAPG2, FAM3A,
DCPS, PXDN, LRRC37A3, FOXD4L4, GPER1, HNRNPA1, ZC3H12C, OSBPL9, HTRA1, VPS37B, S1PR1, ACE2, DHRS4, APOO, CCNF, TAGLN, PPP2R3C, KLHDC4, ANGPTL4, NIPA2, UBQLN4, SERPINF2, MTAP, SRP14, PRDM8,
PRMT3, DMBT1, KCNIP2, KHDRBS3, RABL2B, PTCD1, NRSN2, ZFAND2A, SYT8, FAXDC2, MAMDC2, SEMA3D, EMILIN3, MAP4K1, GSX2, SLC25A52, FAM241B, EIF3E, SLX4, PSD2, CSTB, ARHGAP18, TUBB2B, SLC6A6, PDXDC1,
GSTA5, ARHGEF37, HAS2, TNS1, PHLDB2, SPAG9, IRF7, GAA, RBM5, ENOX2, CATSPERG
